microRNA set: AUCUGCA
Species: Gallus gallus
Database: miEAA, miRBase Seed family mature

microRNAs (1):
gga-miR-6555-5p
